Organism: Candida tropicalis MYA-3404
Source: Gene Ontology annotations
Aspect: cellular component
Evidence codes: IEA electronic annotation

Genes annotated directly (1):
- TUB1 (alpha-tubulin): part of, IEA

GO term: tubulin complex
A heterodimer of tubulins alpha and beta that constitutes the protomer for microtubule assembly.
Identifier: GO:0045298
Parent terms: is a protein-containing complex; part of cytoskeleton
